Organism: Homo sapiens
Source: ChEA3 tissue library, lymphatic
Content: genes co-expressed with the factor in samples of this tissue

Co-expressed genes (300):
TRIM72, SLC35E3, SAG, MPV17L, NANOG, ZNF713, DISP2, CFAP97D1, TSPAN10, ZNF556, ZFP14, ZNF321P, ZNF791, RNFT2, BCL11A, P2RX5-TAX1BP3, ZNF506, PPP5D1P, DDX50P1, HNRNPA1P54, TERB1, BCAS4, RSBN1L, METTL21A, SLC60A2,
L2HGDH, AC016712.1, ZNF674, NOS1, HYPK, ZNF660, CRX, RP11-12J10.3, C2CD3, RP11-307A17.2, ZBTB8B, FRRS1L, RP11-503N18.5, RSKR, PCDHA4, TCTN1, XKR9, ZC3H8, ZNF382, TRMT10B, ZNF26, WNT2B, CACNG8, TCEANC2, LYRM7,
MRPS17P1, POU5F1B, WDR17, METTL2B, PEX26, RBM22P2, ZNF396, PDE6A, TMEM78, RP11-346I3.2, GDPGP1, FAM221A, YWHAQP5, GTF2IRD2, MPLKIP, RP1-34L19.1, AL354828.1, PAAF1, RP11-365F18.3, ZNF844, KCNA7, C2orf81, CMB9-22P13.1, ZNF493, TMEM192,
ZNF527, CCDC122, ZNF665, MS4A10, RHBG, RP11-809N15.3, SPINK9, ARL17B, SLC28A2, MGC2752, AC005281.1, PPIAL4G, HAP1, XXBAC-BCX105G6.12, RP11-209M4.1, ZNF439, KRABD5, TSSC2, PCDHGA8, MED28, RIPPLY3, PGBD4, RPS6P20, C15orf40, PRR27,
RP11-339B9.1, LRTOMT, MTFMT, GMEB1, MAPKAPK5, LRRD1, TRIM38, AC073065.3, HERC2P8, ZNF397, CFAP107, CYP20A1, RP11-586D19.1, ENSAP1, ACBD7, RP11-382D8.5, ZNF814, CTD-2245F17.3, TUT4, PCDHGA6, RP11-270M14.1, CDHR4, ZBTB8A, ATP1B4, PFN1P2,
PLA2G2C, PCDHA9, PCDHA10, HMGB1P39, AC010886.2, SH2D3A, HERC2P5, ETFBKMT, RP13-93L13.2, RP11-566K19.12, ZNF273, HLA-V, ZKSCAN3, LRRC57, UQCRHL, BNIP3P37, CTC-281F24.3, ORC4, GABPB2, ZNF585A, MTND2P12, SNX22, ZNF283, MGAT4C, NEK5,
ZNF570, HVCN1, BSND, ZNF253, CSPG4P12, CTC-539A10.7, RHD, PMCHL1, RP11-804M7.1, SLC25A21, IGHVII-30-43, ZNF714, CCDC158, FOXL2NB, AC008686.1, ZNF8, RPS20P22, KRTAP9-6, ZNF554, C4orf36, MOG, ZNF843, TMEM154, CYSLTR1, RPL32P1,
HMGB1P21, ARID1B, TNRC6B, RP3-340H11.2, OR13I1P, ZNF546, SHISA9, UBXN2A, AC012454.4, ZNF708, RP11-208P4.1, RP11-2I17.1, ZFP42, WDR93, BNIP3P28, C12orf76, NPAP1P3, ZNF626, LRRFIP1P1, KLB, CD180, TMPRSS11BNL, STAG3L2, C17orf75, PCDHGA5,
ZNF737, CYP4F8, OPA3, RUNDC1, ZNF268, RP11-473P24.2, XPNPEP3, LRAT, CYP27C1, CTD-2521M24.4, TMEM130, ZNF66, TLR7, MOBP, BOD1L1, HSD17B13, AGO3, FTO, MTCO1P25, KIF6, MPIG6B, CATSPERG, ZNF766, LIN28A, EFCAB5,
ARHGAP42P4, OPHN1, RP1-3E10.2, IAPP, RP11-77H9.1, ZNF675, BORCS8, RP11-229P13.2, CEACAM22P, ZNF568, PPM1K, NKAP, SLC52A1, PCDHB1, SLC19A4P, ZNF774, HLA-DQA1, TMEM266, C2orf68, DEGS2, OPRD1, SHISAL2A, BEND2, PRR23C, CCDC30,
ERICH1, ZNF826P, LRCH3, QRSL1, KCNK12, DIRAS2, ZNF585B, MTND4P30, KLHL33, ZNF587, KB-1980E6.2, SP110, GPR82, GFRAL, AGBL4, HNRNPA1P40, BLOC1S6, TMEM236, IZUMO1, SMIM31, RPL13AP6, AC074019.2, TNFRSF13C, AC008850.3, ORC6,
MEIOC, LDHBP1, ZNF790, ZNF621, TTC19, OLA1P3, PRR19, RPAIN, SMG1, ERV3-1, ZNF141, SCAND2P, CIBAR1P2, ZDHHC24, ZNF320, CYB5R5, KPNA5, ATP1A4, AC110926.4, PSMD10P2, HINFP, RPS2P45, ATP2B1, CTD-2542C24.2, ZNF329

Transcription factor: ZNF793 (zinc finger protein 793)
